Set: betachain
Species: Homo sapiens
Database: Harmonizome dataset GeneRIF Biological Term Annotations
Set type: biological term
Association: gene-biological term associations from literature-supported statements describing functions of genes
Measurement: association by literature curation

Genes (24):
ATP5F1B, C4BPB, CD163, CTNNB1, EWSR1, FGB, HBB, HGF, HLA-DMB, HLA-DOB, HLA-DPB1, HLA-DQA1, HLA-DQB1, IFNGR2, IL18, IL18BP, IL2, IL2RB, IL37, MASP1, MET, MS4A2, TRB, WT1
